Organism: Bos taurus
Source: Gene Ontology annotations
Aspect: biological process
Evidence codes: IEA electronic annotation

Genes annotated directly (1):
- LANCL2 (LanC like glutathione S-transferase 2): involved in, IEA

GO term: positive regulation of abscisic acid-activated signaling pathway
Any process that activates or increases the frequency, rate or extent of abscisic acid (ABA) signaling.
Identifier: GO:0009789
Synonyms: positive regulation of abscisic acid mediated signalling; up regulation of abscisic acid mediated signaling; up-regulation of abscisic acid mediated signaling; upregulation of abscisic acid mediated signaling
Parent terms: is a regulation of abscisic acid-activated signaling pathway; is a positive regulation of signal transduction
Regulates: positively regulates abscisic acid-activated signaling pathway
